Organism: Homo sapiens
Source: Enrichr library DepMap CRISPR GeneDependency CellLines 2023
Set type: genes whose CRISPR knockout reduces the fitness of a cancer cell line
Resource: https://depmap.org/

Genes (419):
KRAS, KCNC1, APEX1, MRPS6, PRPF39, ARF3, CFAP97D1, LEMD3, MRPS9, GRAP, USB1, CIP2A, H3-4, HAPSTR1, ENO1, CWC25, BRD2, FAM204A, ZNF730, FPGS, HNRNPA1L2, TUBB4B, ZNF593, MED24, AARS2,
SUMO2, HNRNPF, CNOT9, GJC3, PC, ESCO2, MGAT4A, BCDIN3D, AOC2, DIDO1, CIDEB, TSPYL5, CXCL2, TMEM167A, VPS45, CCDC12, SAP130, YWHAG, RANBP1, RAB11A, MED19, HUS1, RBM18, C9orf78, RTRAF,
PIK3R4, ODF1, SMPD4, PPP1R35, TWF1, TFAP4, HAX1, H3-3B, HNRNPA1, VPS52, MED7, PALB2, UGP2, PMVK, PPP6R3, NAMPT, AP3M1, PRDX2, COXFA4, PDCL2, NXT1, PDCD5, SPRR1B, COX5B, COX6C,
HCFC1R1, NRBF2, UNC50, FANCL, THAP7, C1D, PRUNE1, C3orf38, TIPARP, MDC1, RPL13A, POLR2M, NSMCE1, FAM185A, CNN2, WDR70, TUBD1, SIGLEC11, MDM2, MRPL50, CEP295, USP18, MTCH2, CBLL1, BLTP2,
TEN1, TRMT10C, CHTF8, SLC3A2, RARS2, BORCS5, GLI1, KRTAP21-1, COXFA4L2, ATP5MG, SLC4A7, MAPK1, PRCC, CD276, ZNHIT1, PSMB11, TEDC2, RHOA, RABIF, QRSL1, NUP58, LCE1F, CACYBP, SAT2, PEX1,
RNF11, AQP10, THOC6, GUCA2A, TOR2A, ADSS2, RPL15, RPS10, GPI, PNKP, RPL7L1, TNS2, ALG10B, CCDC137, CILP2, AHCYL1, DZIP3, ZWILCH, COIL, PHF12, SVBP, AMBRA1, RCC1L, H3C1, CEP290,
DEPDC1, WDR4, DDX1, ZSWIM7, SDHA, ALG6, DNAJC2, JUNB, GATAD2A, SNRPA, ISYNA1, TACC3, GNAQ, SNRPD3, RNASEK, ZFP69, BORCS8, SPAG5, RPL6, VPS54, MTHFD1, ARHGAP29, TMX2, FUBP1, JMJD6,
SNX6, SCNM1, PNISR, DEFB118, DRAP1, ZFC3H1, RPL35A, LGALS9, RRN3, PTMS, PRRC2A, CNIH4, RPSA, SDHB, UBE2S, WDR48, METTL1, NT5C3A, LRRC71, UBIAD1, DLST, DAZAP1, DNLZ, POLR1G, HEXIM1,
IDH3A, RIF1, ZNF514, SETDB1, LST1, CHCHD5, ISCA1, FZR1, CAB39, TWNK, FAM50A, RBM10, PRDX3, NIPBL, ABHD11, BARD1, KIFBP, ALDOC, SMIM7, SFTPA1, CCNB1IP1, GLRX5, RTTN, NUFIP2, LARP7,
MAST2, KDELR3, IPO5, NSMCE2, STAMBPL1, NDUFA6, CS, GLS, SCG5, YWHAZ, NDE1, MRPL58, NSMCE4A, MRPL24, PLAC8, PDE4D, CEP85, EEF1A1, KMT5B, RNF40, MED23, CHKA, ZDHHC7, EIF4H, STARD7,
RPL23A, LCE2C, PAQR6, DIP2B, CASC3, NDUFA2, DERL2, RPS2, NFE2L3, EFR3A, KMT2D, NME6, PPP1CC, TRMT6, HAPLN4, ZMYND8, ATP23, INTS4, PRKAA2, SNRNP48, OLA1, HSD17B10, IST1, SLC25A38, PTP4A1,
PIGS, LRRC37B, RBIS, TBL2, FCGR1A, TMEM127, LIX1L, GPATCH8, RICTOR, INHBE, UCHL5, PPA2, NDUFA1, GART, PPIH, IMPDH2, RPL21, DROSHA, NME2, MED10, BRI3, MRPS31, FBXO11, ELOF1, RPRD1B,
AMY2A, TOB1, CHTOP, NEK2, PIBF1, RPIA, CUL2, ZNF486, KIAA1143, KRTAP5-3, MCCD1, DMXL1, DDN, LSM12, GPAT2, MEMO1, SUZ12, ATP2B1, RDM1, SCAF11, KNTC1, ACOX1, BRCA1, NPEPPS, CCNC,
KRT8, LSM14A, TEDC1, RFK, TCERG1, BCAP31, DHX35, WRN, IGLON5, CDC42SE1, PDCL3, PPY, STX4, TSFM, METTL17, CYC1, TRMT1, TUBE1, BRMS1, UQCRB, ANAPC13, LEMD2, SMG1, WDR36, UMPS,
DCTN1, RPL36A, RGP1, YJEFN3, C17orf75, RAB6A, SLC7A5, TLCD1, AQP7, TKT, TBL1XR1, VEZF1, RAB10, PFAS, GPATCH1, TIMM17A, LDLR, SCAF4, LYRM7, TRNAU1AP, LENG1, RB1CC1, SINHCAF, C17orf58, GBP5,
CERS5, CRAMP1, HNRNPD, SCYL1, HK2, MAST1, DPY30, TAF1D, PRKAG1, UTP14A, TOR1AIP2, TMEM60, PARS2, IL23A, MAP3K11, ASH2L, ZNF69, TPRKB, ZNF143, SUCLA2, TOX4, MLX, C1QBP, PPP6C, LYRM2,
BRCA2, RNF168, USE1, FOSL1, MANF, PDZK1, PEX13, IFITM2, METTL15, RRP36, LIG1, CACNB3, HIGD1A, CAND1, KDM8, GGT1, MICOS10, HYCC2, ATIC

Set: SNU-C5
